Organism: Rattus norvegicus
Source: miRDB v6.0
Method: targets predicted by MirTarget, scored from 50 to 100; a score above 80 is most likely real

Predicted targets, score 80 to 90 (47):
Acvr1c Adamts15 Adrb2 Ago3 Ark2c Bik Brd3 Btg2 Calhm2 Cap1 Capn6 Carmil1 Ccnd1 Celf5 Cyth3 Dusp1 Dusp9 Fam135a Fbxl12 Fbxo30 Fign Gabpa Glyatl1 Gramd2b Gxylt1
Il6 Il6r Lama1 Limd1 Loxl4 Lpgat1 Mapk9 Mmd Nid2 Plekho1 Reg3g Rnf139 Slc30a4 Stard3nl Syt1 Syt2 Tbkbp1 Thoc2 Tmem260 Xkr4 Ypel2 Zfyve26

Predicted targets, score 90 to 100 (23):
Ppargc1b, Scyl3, Tmem65, Galnt2, Arid3b, Rcn1, Bsn, Pik3ip1, Mycn, Arhgap12, Nipal4, Rbfox2, Cdc34, Il10, Rbfox1, Has2, Tspan5, Hectd2, Lbh, Cnot6l, Gtpbp2, Pxdn, Col4a1

microRNA: rno-miR-202-3p
